# positive regulation of keratinocyte proliferation (GO:0010838)

Organism: Homo sapiens
Source: miEAA, GO Annotations indirect mature

microRNAs (196):
hsa-miR-654-5p, hsa-miR-92a-3p, hsa-miR-146a-5p, hsa-miR-1976, hsa-miR-155-5p, hsa-miR-92a-2-5p, hsa-miR-4753-3p, hsa-miR-4448, hsa-miR-7702, hsa-miR-6808-5p, hsa-miR-124-3p, hsa-let-7c-5p, hsa-miR-302c-3p, hsa-miR-4755-3p, hsa-miR-186-3p, hsa-miR-3977, hsa-miR-7162-5p, hsa-miR-20a-5p, hsa-miR-6756-3p, hsa-miR-9-5p, hsa-miR-6873-5p, hsa-miR-4762-5p, hsa-miR-96-5p, hsa-miR-3175, hsa-miR-25-3p,
hsa-miR-5589-5p, hsa-miR-519e-5p, hsa-miR-6838-5p, hsa-miR-19a-5p, hsa-miR-424-5p, hsa-miR-502-5p, hsa-miR-516b-3p, hsa-miR-4769-3p, hsa-miR-5695, hsa-miR-3126-5p, hsa-miR-6825-5p, hsa-miR-1271-5p, hsa-miR-608, hsa-miR-543, hsa-miR-6807-5p, hsa-miR-6507-5p, hsa-miR-520a-3p, hsa-miR-373-3p, hsa-miR-4278, hsa-miR-1343-5p, hsa-miR-181a-5p, hsa-miR-3151-5p, hsa-miR-4468, hsa-miR-520b-3p, hsa-miR-302d-3p,
hsa-miR-326, hsa-miR-1305, hsa-miR-4667-5p, hsa-miR-302e, hsa-miR-6747-3p, hsa-miR-7705, hsa-miR-519d-5p, hsa-miR-2052, hsa-miR-7106-5p, hsa-miR-4706, hsa-miR-185-3p, hsa-miR-15b-5p, hsa-miR-1324, hsa-miR-4731-5p, hsa-miR-7152-5p, hsa-miR-556-5p, hsa-miR-497-5p, hsa-miR-6893-5p, hsa-miR-4283, hsa-miR-107, hsa-miR-4651, hsa-miR-520c-3p, hsa-miR-192-5p, hsa-miR-196a-5p, hsa-miR-29b-3p,
hsa-miR-5100, hsa-miR-6830-3p, hsa-miR-19b-2-5p, hsa-miR-183-5p, hsa-miR-4489, hsa-miR-516a-3p, hsa-miR-3127-3p, hsa-miR-6794-3p, hsa-miR-1915-5p, hsa-miR-4749-3p, hsa-miR-4749-5p, hsa-miR-132-3p, hsa-miR-744-5p, hsa-miR-939-5p, hsa-miR-26b-5p, hsa-miR-324-5p, hsa-miR-4740-3p, hsa-miR-6789-5p, hsa-miR-607, hsa-miR-940, hsa-miR-92b-3p, hsa-miR-195-5p, hsa-miR-15a-5p, hsa-miR-8089, hsa-miR-520d-3p,
hsa-miR-4279, hsa-miR-335-3p, hsa-miR-203a-3p, hsa-miR-3166, hsa-miR-1229-3p, hsa-miR-151a-3p, hsa-miR-1-3p, hsa-miR-3714, hsa-miR-4253, hsa-miR-4722-3p, hsa-miR-320d, hsa-miR-6763-5p, hsa-miR-6868-3p, hsa-miR-320c, hsa-miR-2277-3p, hsa-miR-27b-3p, hsa-miR-4421, hsa-miR-29b-1-5p, hsa-miR-766-5p, hsa-miR-4492, hsa-miR-6766-5p, hsa-miR-6756-5p, hsa-miR-182-5p, hsa-miR-122-3p, hsa-miR-191-5p,
hsa-miR-3942-3p, hsa-miR-4700-5p, hsa-miR-335-5p, hsa-miR-19b-1-5p, hsa-miR-181c-5p, hsa-miR-5699-3p, hsa-miR-320a-3p, hsa-miR-205-5p, hsa-miR-23b-3p, hsa-miR-17-5p, hsa-miR-4274, hsa-miR-320b, hsa-miR-7845-5p, hsa-miR-4505, hsa-miR-1283, hsa-miR-6826-5p, hsa-miR-6778-3p, hsa-miR-5011-3p, hsa-miR-200a-3p, hsa-miR-511-5p, hsa-miR-4781-5p, hsa-miR-6769a-5p, hsa-miR-130b-5p, hsa-miR-216b-5p, hsa-miR-5787,
hsa-miR-16-5p, hsa-miR-6777-5p, hsa-miR-302b-3p, hsa-miR-6817-5p, hsa-miR-4763-3p, hsa-miR-6769b-5p, hsa-miR-2115-5p, hsa-miR-9-3p, hsa-miR-6889-5p, hsa-miR-4727-5p, hsa-miR-762, hsa-miR-6841-3p, hsa-miR-34a-5p, hsa-miR-6875-5p, hsa-miR-10b-3p, hsa-miR-515-5p, hsa-miR-6132, hsa-miR-1207-5p, hsa-miR-605-3p, hsa-miR-4498, hsa-miR-372-3p, hsa-miR-1237-3p, hsa-miR-4761-3p, hsa-miR-1248, hsa-miR-192-3p,
hsa-miR-520e-3p, hsa-miR-6748-3p, hsa-miR-210-5p, hsa-miR-3124-3p, hsa-miR-4705, hsa-miR-4639-3p, hsa-miR-4429, hsa-miR-4456, hsa-miR-3150a-3p, hsa-miR-6824-5p, hsa-miR-3156-5p, hsa-miR-6862-5p, hsa-miR-6727-3p, hsa-miR-6782-5p, hsa-miR-6836-5p, hsa-miR-3671, hsa-miR-541-3p, hsa-miR-3670, hsa-miR-5001-5p, hsa-miR-106a-5p, hsa-miR-302a-3p
